extrinsic component of autophagosome membrane
Homo sapiens, miEAA, miRPathDB GO Cellular component mature

microRNAs (4):
hsa-miR-181a-5p, hsa-miR-181b-5p, hsa-miR-181c-5p, hsa-miR-181d-5p
